Regulation of CDC42 activity
Mus musculus, NCI-Nature Pathway Interaction Database, Enrichment Map gene sets

Note: members projected from human orthologs

Genes (28):
- Apc (APC, WNT signaling pathway regulator)
- Arhgap1 (Rho GTPase activating protein 1)
- Arhgap17 (Rho GTPase activating protein 17)
- Arhgdia (Rho GDP dissociation inhibitor alpha)
- Arhgef25 (Rho guanine nucleotide exchange factor 25)
- Arhgef6 (Rac/Cdc42 guanine nucleotide exchange factor 6)
- Arhgef7 (Rho guanine nucleotide exchange factor)
- Arhgef9 (CDC42 guanine nucleotide exchange factor 9)
- Bcar3 (breast cancer anti-estrogen resistance 3)
- Dnmbp (dynamin binding protein)
- Dock10 (dedicator of cytokinesis 10)
- Dock11 (dedicator of cytokinesis 11)
- Dock6 (dedicator of cytokinesis 6)
- Farp2 (FERM, RhoGEF and pleckstrin domain protein 2)
- Fgd1 (FYVE, RhoGEF and PH domain containing 1)
- Git1 (GIT ArfGAP 1)
- Itsn1 (intersectin 1 (SH3 domain protein 1A))
- Itsn2 (intersectin 2)
- Mcf2 (mcf.2 transforming sequence)
- Mcf2l (mcf.2 transforming sequence-like)
- Ngef (neuronal guanine nucleotide exchange factor)
- Nme1 (NME/NM23 nucleoside diphosphate kinase 1)
- Plcg1 (phospholipase C, gamma 1)
- Racgap1 (Rac GTPase-activating protein 1)
- Ralbp1 (ralA binding protein 1)
- Spata13 (spermatogenesis associated 13)
- Vav2 (vav guanine nucleotide exchange factor 2)
- Vav3 (vav guanine nucleotide exchange factor 3)
